Phenotype: increased urine selenium level
Species: Mus musculus
Database: Mouse Genome Informatics, Mammalian Phenotype annotations of single-gene genotypes
Description: greater than normal amount of selenium in the urine
Identifier: MP:0011770
Synonyms: increased urinary selenium excretion
Parent terms: is a abnormal urine homeostasis

Genes whose perturbation gives this phenotype (1):
- Lrp2 (low density lipoprotein receptor-related protein 2): Lrp2<m267Asp>/Lrp2<m267Asp> PMID:20653565; Lrp2<tm1Her>/Lrp2<tm1Her> PMID:24434121
